Set: metalloexopeptidase activity
Species: Homo sapiens
Database: Harmonizome dataset GO Molecular Function Annotations 2025
Description: Catalysis of the hydrolysis of a peptide bond not more than three residues from the N- or C-terminus of a polypeptide chain by a mechanism in which water acts as a nucleophile, one or two metal ions hold the water molecule in place, and charged amino acid side chains are ligands for the metal ions. (Gene Ontology, GO_0008235)
Link: http://amigo.geneontology.org/amigo/term/GO:0008235
Set type: molecular function
Association: gene-molecular function associations from curated gene annotations
Measurement: association by literature curation

Genes (52):
- AGBL3 (AGBL carboxypeptidase 3)
- CPA1 (carboxypeptidase A1)
- MMP15 (matrix metallopeptidase 15)
- CPA4 (carboxypeptidase A4)
- ERAP2 (endoplasmic reticulum aminopeptidase 2)
- CPA5 (carboxypeptidase A5)
- DPEP1 (dipeptidase 1)
- ACE (angiotensin I converting enzyme)
- NUDT16 (nudix hydrolase 16)
- CPB1 (carboxypeptidase B1)
- LNPEP (leucyl and cystinyl aminopeptidase)
- AEBP1 (AE binding protein 1)
- CPB2 (carboxypeptidase B2)
- XPNPEP3 (X-prolyl aminopeptidase 3)
- CPO (carboxypeptidase O)
- LVRN (laeverin)
- AGBL5 (AGBL carboxypeptidase 5)
- NPEPPS (aminopeptidase puromycin sensitive)
- TRHDE (thyrotropin releasing hormone degrading enzyme)
- LAP3 (leucine aminopeptidase 3)
- XPNPEP1 (X-prolyl aminopeptidase 1)
- CPM (carboxypeptidase M)
- METAP1D (methionyl aminopeptidase type 1D, mitochondrial)
- METAP1 (methionyl aminopeptidase 1)
- CPNE1 (copine 1)
- ENPEP (glutamyl aminopeptidase)
- CPQ (carboxypeptidase Q)
- FOLH1 (folate hydrolase 1)
- VASH2 (vasohibin 2)
- ZMPSTE24 (zinc metallopeptidase STE24)
- METAP2 (methionyl aminopeptidase 2)
- CPA6 (carboxypeptidase A6)
- ERAP1 (endoplasmic reticulum aminopeptidase 1)
- CPZ (carboxypeptidase Z)
- AGBL1 (AGBL carboxypeptidase 1)
- VASH1 (vasohibin 1)
- LTA4H (leukotriene A4 hydrolase)
- AGBL2 (AGBL carboxypeptidase 2)
- CPE (carboxypeptidase E)
- MMP14 (matrix metallopeptidase 14)
- ANPEP (alanyl aminopeptidase, membrane)
- HOMER2 (homer scaffold protein 2)
- AGBL4 (AGBL carboxypeptidase 4)
- MEP1A (meprin A subunit alpha)
- MMP16 (matrix metallopeptidase 16)
- MMP17 (matrix metallopeptidase 17)
- AGTPBP1 (ATP/GTP binding carboxypeptidase 1)
- PEPD (peptidase D)
- RNPEPL1 (arginyl aminopeptidase like 1)
- RNPEP (arginyl aminopeptidase)
- CPA2 (carboxypeptidase A2)
- MATCAP1 (microtubule associated tyrosine carboxypeptidase 1)
